CCR2 chemokine receptor binding
Macaca mulatta, Gene Ontology annotations

Binding to a CCR2 chemokine receptor.

Identifier: GO:0031727
Synonyms: monocyte chemoattractant protein 1 receptor binding
Parent terms: is a CCR chemokine receptor binding
Aspect: molecular function
Evidence codes: IEA electronic annotation

Genes annotated directly (2):
- CCR2 (C-C motif chemokine receptor 2): enables, IEA
- MSMP (microseminoprotein, prostate associated): enables, IEA
